# Deep cerebral white matter hyperintensities

Organism: Homo sapiens
Source: Human Phenotype Ontology gene annotations

Areas of brighter than expected signal on magnetic resonance imaging emanating from locations distant from the ventricular system.

Genes with this phenotype in their diseases (6):
- ARHGEF15 (Rho guanine nucleotide exchange factor 15): brain small vessel disease 5 with osteoporosis (OMIM:621331, 7/7)
- CTSA (cathepsin A): brain small vessel disease 6 with leukoencephalopathy (OMIM:621394, 1/1)
- HTRA1 (HtrA serine peptidase 1): Cerebral autosomal recessive arteriopathy-subcortical infarcts-leukoencephalopathy (ORPHA:199354, frequent)
- NOTCH3 (notch receptor 3): autosomal recessive cerebral arteriopathy with subcortical infarcts and leukoencephalopathy 1 (OMIM:621295, 2/2)
- PTPMT1 (protein tyrosine phosphatase mitochondrial 1): neurodevelopmental disorder with ataxia and brain abnormalities (OMIM:621199, 1/5)
- ZFYVE26 (zinc finger FYVE-type containing 26): Kjellin syndrome (ORPHA:100996, frequent)

Identifier: HP:0030892
Synonyms: DWMH
Parent terms: is a Hyperintensity of cerebral white matter on MRI
